peptidyl-lysine monomethylation
Homo sapiens, Harmonizome dataset GO Biological Process Annotations 2025

The methylation of peptidyl-lysine to form peptidyl-N6-methyl-L-lysine. (Gene Ontology, GO_0018026)

Link: http://amigo.geneontology.org/amigo/term/GO:0018026
Set type: biological process
Association: gene-biological process associations from curated gene annotations
Measurement: association by literature curation

Genes (7):
- SETD6 (SET domain containing 6, protein lysine methyltransferase)
- SETD7 (SET domain containing 7, histone lysine methyltransferase)
- KMT5A (lysine methyltransferase 5A)
- SMYD2 (SET and MYND domain containing 2)
- CSKMT (citrate synthase lysine methyltransferase)
- METTL18 (methyltransferase 18, RPL3 N3(tau)-histidine)
- EHMT1 (euchromatic histone lysine methyltransferase 1)
